# heart looping

Organism: Homo sapiens
Source: Harmonizome dataset GO Biological Process Annotations 2015
Set type: biological process

The tube morphogenesis process in which the primitive heart tube loops asymmetrically. This looping brings the primitive heart chambers into alignment preceding their future integration. Heart looping begins with dextral-looping and ends when the main regional divisions of the mature heart and primordium of the great arterial trunks become established preceeding septation. (Gene Ontology, GO_0001947)

Genes (54):
- IFT172 (intraflagellar transport 172)
- C2CD3 (C2 domain containing 3 centriole elongation regulator)
- SETDB2 (SET domain bifurcated histone lysine methyltransferase 2)
- HIF1A (hypoxia inducible factor 1 subunit alpha)
- MKKS (MKKS centrosomal shuttling protein)
- SRF (serum response factor)
- FGF8 (fibroblast growth factor 8)
- NDRG4 (NDRG family member 4)
- FOXN4 (forkhead box N4)
- TBX3 (T-box transcription factor 3)
- AHI1 (Abelson helper integration site 1)
- CCDC40 (coiled-coil domain 40 molecular ruler complex subunit)
- NPHP3 (nephrocystin 3)
- IHH (Indian hedgehog signaling molecule)
- LRP6 (LDL receptor related protein 6)
- PSEN1 (presenilin 1)
- NOTCH1 (notch receptor 1)
- TBX20 (T-box transcription factor 20)
- VANGL2 (VANGL planar cell polarity protein 2)
- SUFU (SUFU negative regulator of hedgehog signaling)
- IFT52 (intraflagellar transport 52)
- HAND1 (heart and neural crest derivatives expressed 1)
- SOX17 (SRY-box transcription factor 17)
- CCDC39 (coiled-coil domain 39 molecular ruler complex subunit)
- WNT5A (Wnt family member 5A)
- SMAD3 (SMAD family member 3)
- ARL13B (ARF like GTPase 13B)
- IFT57 (intraflagellar transport 57)
- SMO (smoothened, frizzled class receptor)
- BBS7 (Bardet-Biedl syndrome 7)
- DNAAF1 (dynein axonemal assembly factor 1)
- DLL1 (delta like canonical Notch ligand 1)
- FOXH1 (forkhead box H1)
- MICAL2 (microtubule associated monooxygenase, calponin and LIM domain containing 2)
- LBX1 (ladybird homeobox 1)
- HAND2 (heart and neural crest derivatives expressed 2)
- GATA4 (GATA binding protein 4)
- MESP1 (mesoderm posterior bHLH transcription factor 1)
- BBS5 (Bardet-Biedl syndrome 5)
- SHH (sonic hedgehog signaling molecule)
- MEF2C (myocyte enhancer factor 2C)
- PKD2 (polycystin 2, transient receptor potential cation channel)
- MIB1 (MIB E3 ubiquitin protein ligase 1)
- NKX2-5 (NK2 homeobox 5)
- SOX18 (SRY-box transcription factor 18)
- GJA1 (gap junction protein alpha 1)
- DNAAF19 (dynein axonemal assembly factor 19)
- OVOL2 (ovo like zinc finger 2)
- STIL (STIL centriolar assembly protein)
- ZIC3 (Zic family zinc finger 3)
- WNT3A (Wnt family member 3A)
- BBS4 (Bardet-Biedl syndrome 4)
- NODAL (nodal growth differentiation factor)
- ENG (endoglin)

Link: http://amigo.geneontology.org/amigo/term/GO:0001947
